Organism: Homo sapiens
Source: TFLink, small-scale evidence

Targets (1):
- JUN (Jun proto-oncogene, AP-1 transcription factor subunit): chromatin immunoprecipitation assay, inferred by curator [ReMap, TRRUST]; PMID 22291976, 29087512, 29126285

Transcription factor: NFRKB (nuclear factor related to kappaB binding protein)
